Organism: Mus musculus
Source: MSigDB 2026.2.Mm, GO biological process

Members (19):
- Anapc11 (anaphase promoting complex subunit 11)
- Anapc5 (anaphase-promoting complex subunit 5)
- Anapc7 (anaphase promoting complex subunit 7)
- Cdc16 (CDC16 cell division cycle 16)
- Cdc20 (cell division cycle 20)
- Cdc23 (CDC23 cell division cycle 23)
- Cenpe (centromere protein E)
- Cul3 (cullin 3)
- Mad1l1 (MAD1 mitotic arrest deficient 1-like 1)
- Mad2l1bp (MAD2L1 binding protein)
- Mapk15 (mitogen-activated protein kinase 15)
- Nsmce2 (NSE2/MMS21 homolog, SMC5-SMC6 complex SUMO ligase)
- Plk1 (polo like kinase 1)
- Prap1 (proline-rich acidic protein 1)
- Rb1 (RB transcriptional corepressor 1)
- Ska1 (spindle and kinetochore associated complex subunit 1)
- Ska3 (spindle and kinetochore associated complex subunit 3)
- Ube2c (ubiquitin-conjugating enzyme E2C)
- Usp44 (ubiquitin specific peptidase 44)

Gene set: GOBP_POSITIVE_REGULATION_OF_METAPHASE_ANAPHASE_TRANSITION_OF_CELL_CYCLE
positive regulation of metaphase/anaphase transition of cell cycle
Exact source: GO:1902101
